Organism: Mus musculus
Source: TFLink, small-scale evidence

Targets (4):
- Myf5 (myogenic factor 5): inferred by curator [TRRUST]; PMID 29087512, 19561075
- Dll1 (delta like canonical Notch ligand 1): chromatin immunoprecipitation assay, inferred by curator [GTRD, TRRUST]; PMID 15986483, 29087512, 27924024
- Mesp2 (mesoderm posterior 2): inferred by curator [TRRUST]; PMID 18849530, 20346937, 29087512, 16505380
- Hes7 (hes family bHLH transcription factor 7): inferred by curator [TRRUST]; PMID 23326414, 29087512

Transcription factor: Tbx6 (T-box 6)
